Set: GOBP_REGULATION_OF_MRNA_CATABOLIC_PROCESS
Species: Mus musculus
Database: MSigDB 2026.2.Mm, GO biological process
Description: regulation of mRNA catabolic process
Exact source: GO:0061013

Members (216):
Khsrp, Carhsp1, Cpeb3, Eif4enif1, Prr5l, Brf1, Dcps, Traf3ip2, Fam76b, Vim, Fastkd5, Elavl4, Cnot7, Dcaf12, Mapk9, Thrap3, Dhx36, Pum1, Zfp36l3, Tent5c, Rida, Nanos3, Dhx9, Adarb2, Patl1,
Pabpc4, Cnot6l, Tob1, Slirp, Gigyf2, Dcp1b, Pnpt1, Piwil1, Tut7, Gtsf1, Vegfa, Eif4a3, Senp1, Apobec1, Mir466l, Mlh1, Dis3l2, L1td1, Zar1, Csdc2, Ikbke, Dazl, CK137956, Mir196b, Zc3h12b,
Pum2, Ythdf1, Igf2bp3, Cnot2, Igf2bp2, Mir451b, Rc3h1, Fastkd2, Epha4, Myd88, Rbm47, Zc3h12a, Prrc2a, Ago2, Pcbp4, Mir144, Dicer1, Axin2, Zc3h12d, Calcr, Mtor, Khnyn, Nrde2, Tut1, Tnrc6c,
Hnrnpab, Mettl14, Mettl16, Secisbp2, Tbrg4, Nynrin, Tent5d, Cfap161, Rock2, Zc3h14, Pkp3, Cnot4, Rbm24, Mov10, Lrpprc, Tirap, Meioc, Traf5, Patl2, Pan3, Fastkd1, Pkp1, Larp4b, Dnd1, Hnrnpd,
Pan2, Cnot3, Dcp1a, Pias4, Zfp36l1, Ttc5, Tnrc6a, Ago1, Nanos1, Fastk, Fbll1, Elavl1, Plekhn1, Nanos2, Vip, Mir196a-2, Rc3h2, Qki, Mex3d, Upf1, Npm1, Scgb1a1, Fxr1, Noct, Tnrc6b,
Pnldc1, Nicol1, A1cf, Trim71, Fmr1, Dcp2, Celf1, Pde12, Eif4a3l1, Cirbp, Samd4b, Hnrnpu, Fastkd3, Piwil4, Hnrnpa0, Pabpc1, Cnot9, Mir196a-1, Cnot1, Piwil2, Larp1, Traf2, Tardbp, Zc3h12c, Rbx1,
Mir451a, Cryz, Fto, Tut4, Pabpn1, Rnasel, Nbas, Magoh, Tent5a, Mettl3, Tent4a, E2f1, Zc3hav1, Srsf1, Arid5a, Jak2, Zfp36l2, Boll, Btg2, Cnot6, Gtpbp1, Ybx1, Gdnf, Ybx2, Igf2bp1,
Mir7578, Paip1, Ago3, Casc3, Upf3a, Alkbh5, Angel2, Rbm46, Fus, Pabpn1l, Prrc2b, Slc11a1, Rbm8a, Samd4, Mapk8, Fxr2, Taf15, Cul4a, Lsm1, Rbm38, Tent4b, Rock1, Mapkapk2, Csde1, Helz,
Rbm33, Eif4a3l2, Cacng7, Ythdf2, Caprin1, Zfp36, Syncrip, Dhx34, Apex1, Tent5b, Cnot8, Parn, Ythdf3, Stat3, Magohb, Rbm10
